GO term: regulation of neutrophil migration
Species: Xenopus tropicalis
Database: Gene Ontology annotations
Description: Any process that modulates the frequency, rate or extent of neutrophil migration.
Identifier: GO:1902622
Parent terms: is a regulation of leukocyte migration
Regulates: regulates neutrophil migration
Child terms with annotated genes: positive regulation of neutrophil migration (1); regulation of neutrophil extravasation (1)
Aspect: biological process
Evidence codes: IBA biological aspect of ancestor

Genes annotated directly (2):
- rac3 (Rac family small GTPase 3): involved in, IBA
- rac2 (Rac family small GTPase 2): involved in, IBA

Further genes annotated to more specific terms (1):
- cd99 (CD99 molecule (Xg blood group))
